Organism: Homo sapiens
Source: DISEASES (Jensen lab), knowledge channel; confidence from 1 to 5

Genes annotated directly (1):
- TBX5 (T-box transcription factor 5): confidence 5, MedlinePlus

Term: Holt-Oram syndrome
A syndrome characterized by congenital anomalies located in heart and located in upper limb.
Identifier: DOID:0060468
Synonyms: atriodigital dysplasia; Atrio-Digital Syndrome; Cardiac-Limb Syndrome; Cervico-Oculo-Acoustic Syndrome; CervicoOculoAcoustic Syndrome; Heart-hand syndrome
Parent terms: is a autosomal dominant disease; is a congenital heart disease; is a atrial heart septal defect; is a syndrome; is a Congenital Upper Extremity Deformities; is a Multiple Abnormalities; is a Lower Extremity Deformities, Congenital
